Organism: Schizosaccharomyces pombe
Source: Gene Ontology annotations
Aspect: biological process
Evidence codes: IBA biological aspect of ancestor; ISO sequence orthology; ISS sequence or structural similarity

Genes annotated directly (4):
- dhd1 (dihydrodiol dehydrogenase): involved in, ISS; IBA
- SPOM_SPAC26F1.07 (NADPH-dependent aldo-keto reductase): involved in, ISO
- SPOM_SPAC2F3.05C (xylose and arabinose reductase): involved in, ISO
- SPOM_SPAP32A8.02 (xylose and arabinose reductase): involved in, ISO

GO term: D-xylose catabolic process
The chemical reactions and pathways resulting in the breakdown of D-xylose, a naturally occurring plant polysaccharide.
Identifier: GO:0042843
Synonyms: D-xylose breakdown; D-xylose catabolism; D-xylose degradation
Parent terms: is a pentose catabolic process; is a D-xylose metabolic process
